Kinase: ABL1 (ABL proto-oncogene 1, non-receptor tyrosine kinase)
Species: Homo sapiens
Database: KEA3, PIPs library
Content: binding partners predicted by PIPs

Interacting proteins (91):
- ABL2 (ABL proto-oncogene 2, non-receptor tyrosine kinase)
- AXL (AXL receptor tyrosine kinase)
- BCAR1 (BCAR1 scaffold protein, Cas family member)
- BCR (BCR activator of RhoGEF and GTPase)
- BLNK (B cell linker)
- BTK (Bruton tyrosine kinase)
- CBL (Cbl proto-oncogene)
- CBLB (Cbl proto-oncogene B)
- CD2AP (CD2 associated protein)
- CDC6 (cell division cycle 6)
- CRKL (CRK like proto-oncogene, adaptor protein)
- CSE1L (chromosome segregation 1 like)
- CSF2RB (colony stimulating factor 2 receptor subunit beta)
- CSK (C-terminal Src kinase)
- CTTN (cortactin)
- DAB1 (DAB adaptor protein 1)
- DOK1 (docking protein 1)
- EFNB1 (ephrin B1)
- EFNB2 (ephrin B2)
- EGFR (epidermal growth factor receptor)
- EPHB1 (EPH receptor B1)
- EPHB2 (EPH receptor B2)
- EPOR (erythropoietin receptor)
- ERBB2 (erb-b2 receptor tyrosine kinase 2)
- FER (FER tyrosine kinase)
- FGR (FGR proto-oncogene, Src family tyrosine kinase)
- FLT3 (fms related receptor tyrosine kinase 3)
- FYN (FYN proto-oncogene, Src family tyrosine kinase)
- GRAP (GRB2 related adaptor protein)
- GRB10 (growth factor receptor bound protein 10)
- GRB2 (growth factor receptor bound protein 2)
- HCK (HCK proto-oncogene, Src family tyrosine kinase)
- HCLS1 (hematopoietic cell-specific Lyn substrate 1)
- IGF1R (insulin like growth factor 1 receptor)
- INSR (insulin receptor)
- ITK (IL2 inducible T cell kinase)
- KDR (kinase insert domain receptor)
- KHDRBS1 (KH RNA binding domain containing, signal transduction associated 1)
- KIT (KIT proto-oncogene, receptor tyrosine kinase)
- KLK3 (kallikrein related peptidase 3)
- KPNB1 (karyopherin subunit beta 1)
- LCK (LCK proto-oncogene, Src family tyrosine kinase)
- LCP2 (lymphocyte cytosolic protein 2)
- LYN (LYN proto-oncogene, Src family tyrosine kinase)
- MATK (megakaryocyte-associated tyrosine kinase)
- MCM3 (minichromosome maintenance complex component 3)
- MET (MET proto-oncogene, receptor tyrosine kinase)
- NCK1 (NCK adaptor protein 1)
- NCK2 (NCK adaptor protein 2)
- NUP153 (nucleoporin 153)
- PDGFRA (platelet derived growth factor receptor alpha)
- PDGFRB (platelet derived growth factor receptor beta)
- PIK3R2 (phosphoinositide-3-kinase regulatory subunit 2)
- PLCG1 (phospholipase C gamma 1)
- PRKCE (protein kinase C epsilon)
- PTK2B (protein tyrosine kinase 2 beta)
- PTPN11 (protein tyrosine phosphatase non-receptor type 11)
- PTPN6 (protein tyrosine phosphatase non-receptor type 6)
- PTPRC (protein tyrosine phosphatase receptor type C)
- RAB5B (RAB5B, member RAS oncogene family)
- RANBP1 (RAN binding protein 1)
- RANBP3 (RAN binding protein 3)
- RASA1 (RAS p21 protein activator 1)
- RET (ret proto-oncogene)
- SGK2 (serum/glucocorticoid regulated kinase 2)
- SH2B3 (SH2B adaptor protein 3)
- SH2D1A (SH2 domain containing 1A)
- SH2D2A (SH2 domain containing 2A)
- SHC1 (SHC adaptor protein 1)
- SHC3 (SHC adaptor protein 3)
- SLA2 (Src like adaptor 2)
- SOS1 (SOS Ras/Rac guanine nucleotide exchange factor 1)
- SRC (SRC proto-oncogene, non-receptor tyrosine kinase)
- STAM2 (signal transducing adaptor molecule 2)
- STAP1 (signal transducing adaptor family member 1)
- STAT1 (signal transducer and activator of transcription 1)
- STAT3 (signal transducer and activator of transcription 3)
- STAT5A (signal transducer and activator of transcription 5A)
- STAT5B (signal transducer and activator of transcription 5B)
- STAT6 (signal transducer and activator of transcription 6)
- SYK (spleen associated tyrosine kinase)
- TEC (tec protein tyrosine kinase)
- TUBA4A (tubulin alpha 4a)
- TYK2 (tyrosine kinase 2)
- VAV1 (vav guanine nucleotide exchange factor 1)
- WAS (WASP actin nucleation promoting factor)
- WASL (WASP like actin nucleation promoting factor)
- WIPF1 (WAS/WASL interacting protein family member 1)
- XPO1 (exportin 1)
- YES1 (YES proto-oncogene 1, Src family tyrosine kinase)
- ZAP70 (zeta chain of T cell receptor associated protein kinase 70)
